# segment specification

Organism: Bos taurus
Source: Gene Ontology annotations
Aspect: biological process
Evidence codes: IEA electronic annotation

The process in which segments assume individual identities; exemplified in insects by the actions of the products of the homeotic genes.

Genes annotated directly (1):
- TIGD5 (tigger transposable element derived 5): involved in, IEA

Further genes annotated to more specific terms (5):
IRX1, COBL, IRX3, OSR1, IRX2

Identifier: GO:0007379
Parent terms: is a pattern specification process; part of segmentation
Child terms with annotated genes: somite specification (1); specification of nephron tubule identity (4)
